# LY310762

Organism: Homo sapiens
Source: Probes & Drugs

Targets (16):
- KMT2A (lysine methyltransferase 2A): biochemical pActivity 4.9
- MAPK1 (mitogen-activated protein kinase 1): biochemical pActivity 4.4
- PMP22 (peripheral myelin protein 22): biochemical pActivity 4.17
- AMPC: biochemical pActivity 5.55
- MEN1 (menin 1): biochemical pActivity 4.9
- CHRM1 (cholinergic receptor muscarinic 1): biochemical pActivity 4.85
- GMNN (geminin DNA replication inhibitor): biochemical pActivity 4.85
- CYP2D6 (cytochrome P450 family 2 subfamily D member 6 (gene/pseudogene)): biochemical pActivity 5.9
- NFKB1 (nuclear factor kappa B subunit 1): biochemical pActivity 7.5
- HIF1A (hypoxia inducible factor 1 subunit alpha): biochemical pActivity 4.8
- FTL (ferritin light chain): biochemical pActivity 4.45
- CYP3A4 (cytochrome P450 family 3 subfamily A member 4): biochemical pActivity 4.8
- NFO: biochemical pActivity 5.3
- THPO (thrombopoietin): biochemical pActivity 5.0
- LMNA (lamin A/C): biochemical pActivity 4.85
- BLM (BLM RecQ like helicase): biochemical pActivity 8.2
